Organism: Homo sapiens
Source: Gene Ontology annotations
Aspect: biological process
Evidence codes: IBA biological aspect of ancestor; IDA direct assay; IEP expression pattern; IGI genetic interaction; IMP mutant phenotype

Genes annotated directly (8):
- FNTB (farnesyltransferase, CAAX box, subunit beta): involved in, IDA PMID:19228685
- APC (APC regulator of Wnt signaling pathway): involved in, IEP PMID:28057765
- MAP2 (microtubule associated protein 2): involved in, IBA
- HDAC6 (histone deacetylase 6): involved in, IDA PMID:19228685
- IGBP1 (immunoglobulin binding protein 1): involved in, IMP PMID:18949047
- MAP4 (microtubule associated protein 4): involved in, IBA
- MAPT (microtubule associated protein tau): involved in, IGI with HDAC6 (occurs in hippocampal neuron; occurs in cerebral cortex neuron) PMID:19457097; IBA
- FNTA (farnesyltransferase, CAAX box, subunit alpha): involved in, IDA PMID:19228685

Further genes annotated to more specific terms (53):
TRIM58, DRC2, CLXN, IQCF1, TPPP2, RUFY4, CCDC40, BORCS5, TRIM46, CYB5D1, DNAAF1, DYNLT2B, TACR3, STK11, TTC21B, CFAP20, CFAP43, TACR2, IRGC, TAC3, RUFY3, CFAP206, SEMG1, CCDC39, TACR1,
ADAM7, SEMG2, BBS1, CATSPER1, TAC1, FEZ1, GAS2L2, CCR6, ODAD2, KIF9, PGAM4, PRDM14, BBS4, TEX101, GRK2, RNASE10, CFAP298, EPPIN, HAP1, BBS2, CFAP69, LAMP1, DRC1, DNAH11, TTLL6,
DEFB1, MKKS, TAC4

GO term: regulation of microtubule-based movement
Any process that modulates the rate, frequency, or extent of microtubule-based movement, the movement of organelles, other microtubules and other particles along microtubules, mediated by motor proteins.
Identifier: GO:0060632
Parent terms: is a regulation of microtubule-based process
Regulates: regulates microtubule-based movement
Child terms with annotated genes: regulation of cilium movement (41); regulation of organelle transport along microtubule (8); regulation of intraciliary retrograde transport (3); regulation of retrograde axon cargo transport (2)
